# PMC5468232 F12

Organism: Homo sapiens
Source: Enrichr library PFOCR Pathways 2023
Set type: genes read from a pathway figure of a published paper
Resource: https://pfocr.wikipathways.org/

Genes (10):
ATM, ATR, CASP3, COP1, MDM2, MET, MYC, PERP, PTEN, TSC2

Study: PMC5468232
